Bopindolol Action Pathway
Rattus norvegicus, SMPDB, Enrichment Map gene sets

Identifier: SMP0000657
Note: members projected from human orthologs

Genes (39):
Cacnb1, Atp1b1, Hcn4, Atp1a1, Cacna1c, Fxyd2, Kcnj8, Kcnk1, Prkaca, Kcnd3, Kcnj4, Cacna2d2, Snta1, Slc8a1, Dlg1, Atp1a2, Kcnj11, Atp1b2, Sntb1, Atp1a4, Atp2a2, Kcna5, Abcc8, Chrm2, Cacna1g,
Atp1b3, Kcnj2, Kcnj5, Kcnq1, Adrb1, Abcc9, Scn5a, Kcne1, Kcnj3, Kcne2, Atp1a3, Cacna1h, Tpm2, Kcnh2
